# Blastoma

Organism: Homo sapiens
Source: Enrichr library Rare Diseases GeneRIF Gene Lists
Set type: genes associated with a disease
Resource: https://www.ncbi.nlm.nih.gov/gene/about-generif

Genes (23):
BRCA1, BRCA2, DCC, DICER1, EGFR, EZR, FGF10, FGF9, FGFR2, FH, IGF2, KDR, KMT2C, MCRS1, MYCN, PTEN, SF3B1, SHH, TP53, TP63, UBQLN1, WT1, YY1
